Factor: AP-2sigma (Adaptor Protein complex 2, sigma subunit)
Species: Drosophila melanogaster
Database: GTRD 18.06
Method: at least one ChIP-seq meta-cluster of the factor in the promoter, -1000 to +100 bp from the transcription start site

Bound genes (39):
- Ank2 (Ankyrin 2)
- asRNA:CR44181 (antisense RNA:CR44181)
- asRNA:CR44205 (antisense RNA:CR44205)
- asRNA:CR45520 (antisense RNA:CR45520)
- CG10175 (uncharacterized protein)
- CG10205 (uncharacterized protein)
- CG12483 (uncharacterized protein)
- CG13114 (uncharacterized protein)
- CG14195 (uncharacterized protein)
- CG14280 (uncharacterized protein)
- CG16762 (uncharacterized protein)
- CG16957 (uncharacterized protein)
- CG17108 (uncharacterized protein)
- CG34303 (uncharacterized protein)
- CG3494 (uncharacterized protein)
- CG3626 (uncharacterized protein)
- CG42854 (uncharacterized protein)
- CG4716 (uncharacterized protein)
- CG9521 (uncharacterized protein)
- Cralbp (Cellular retinaldehyde binding protein)
- Ent1 (Equilibrative nucleoside transporter 1)
- fne (found in neurons)
- jvl (javelin-like)
- lncRNA:CR44343 (long non-coding RNA:CR44343)
- milt (milton)
- mir-303 (mir-303 stem loop)
- mir-4913 (mir-4913 stem loop)
- mir-982 (mir-982 stem loop)
- Mur18B (Mucin related 18B)
- ninaD (neither inactivation nor afterpotential D)
- Npc2b (Niemann-Pick type C-2b)
- Orp8 (Oxysterol-binding protein-related protein 8)
- OtopLc (Otopetrin-like c)
- Papss (PAPS synthetase)
- Pdzd8 (PDZ domain containing 8)
- sev (sevenless)
- sit (stuck in traffic)
- Tsf1 (Transferrin 1)
- zyd (zydeco)
